# SREBF2 (sterol regulatory element binding transcription factor 2) (part 8 of 8)

Organism: Homo sapiens
Source: GTRD 20.06
Method: at least one ChIP-seq meta-cluster of the factor in the promoter, -1000 to +100 bp from the transcription start site

Bound genes, continued:
ST6GALNAC4, ST6GALNAC5, ST6GALNAC6, ST7-AS1, ST7-OT4, ST7L, ST8SIA1, ST8SIA4, ST8SIA5, ST8SIA5-DT, ST8SIA6, STAB1, STAC, STAC2, STAC3, STAG1, STAG1-DT, STAG2, STAG3, STAG3L3, STAG3L4, STAG3L5P, STAM, STAM-DT, STAMBP,
STAMBPL1, STAP2, STAR, STARD10, STARD13, STARD3, STARD3NL, STARD4, STARD5, STARD6, STARD7, STARD8, STARD9, STAT1, STAT2, STAT3, STAT4-AS1, STAT5A, STAT5B, STAT6, STAU1, STAU2, STC2, STEAP1, STEAP2,
STEAP2-AS1, STEAP3, STEEP1, STIL, STIM1, STIM1-AS1, STIM2, STIM2-AS1, STIMATE, STIMATE-MUSTN1, STING1, STIP1, STK10, STK11, STK11IP, STK16, STK17A, STK17B, STK24, STK25, STK26, STK3, STK31, STK32A, STK32B,
STK32C, STK33, STK35, STK36, STK38, STK38L, STK4, STK4-DT, STK40, STKLD1, STMN1, STMN3, STMND1, STMP1, STN1, STOM, STOML1, STOML2, STON1, STON2, STOX1, STOX2, STPG1, STPG4, STRADA,
STRADB, STRBP, STRIP1, STRIP2, STRN, STRN3, STRN4, STT3A, STT3A-AS1, STT3B, STUB1, STUB1-DT, STUM, STX10, STX11, STX12, STX16, STX16-NPEPL1, STX17, STX18, STX18-AS1, STX1A, STX1B, STX2, STX3,
STX4, STX5, STX5-DT, STX6, STX7, STX8, STXBP1, STXBP2, STXBP3, STXBP4, STXBP5, STXBP5-AS1, STXBP5L, STXBP6, STYX, STYXL1, SUB1, SUCLA2, SUCLA2-AS1, SUCLG1, SUCLG2-DT, SUCO, SUDS3, SUFU, SUGCT,
SUGCT-AS1, SUGP1, SUGP2, SUGT1P1, SUGT1P3, SUGT1P4-STRA6LP, SUGT1P4-STRA6LP-CCDC180, SULF1, SULF2, SULT1A1, SULT4A1, SULT6B1, SUMF2, SUMO1, SUMO2, SUMO3, SUN1, SUN2, SUOX, SUPT16H, SUPT20H, SUPT20HL2, SUPT3H, SUPT4H1, SUPT5H,
SUPT6H, SUPT7L, SUPV3L1, SURF1, SURF2, SURF4, SURF6, SUSD1, SUSD2, SUSD3, SUSD4, SUSD5, SUSD6, SUV39H1, SUV39H2, SUZ12, SV2A, SV2B, SV2C, SVBP, SVIL, SVIL-AS1, SVIP, SVOPL, SWAP70,
SWI5, SWSAP1, SWT1, SYAP1, SYBU, SYCE1, SYCE1L, SYCE2, SYCE3, SYCN, SYCP2, SYCP2L, SYCP3, SYDE1, SYDE2, SYF2, SYK, SYMPK, SYN1, SYN2, SYN3, SYNC, SYNCRIP, SYNCRIPP1, SYNDIG1L,
SYNE1, SYNE3-AS1, SYNE4, SYNGAP1, SYNGR1, SYNGR2, SYNGR3, SYNGR4, SYNJ1, SYNJ2, SYNM, SYNPO, SYNPO2, SYNPR, SYNRG, SYP, SYPL1, SYS1, SYS1-DBNDD2, SYT10, SYT12, SYT13, SYT14, SYT15, SYT16,
SYT17, SYT2, SYT3, SYT5, SYT6, SYT7, SYT9, SYT9-AS1, SYTL1, SYTL2, SYTL3, SYTL4, SYVN1, SZRD1, SZT2, TAB1, TAB2, TAB3, TAC1, TACC1, TACC2, TACC3, TACR1, TACR2, TADA1,
TADA2A, TADA2B, TADA3, TAF1, TAF10, TAF11, TAF12, TAF13, TAF15, TAF1A, TAF1A-AS1, TAF1B, TAF1C, TAF1D, TAF2, TAF3, TAF4, TAF4B, TAF5L, TAF5LP1, TAF6, TAF6L, TAF7, TAF7L, TAF8,
TAF9, TAF9B, TAFA2, TAFA4, TAFA5, TAFAZZIN, TAGAP, TAGAP-AS1, TAGLN2, TAL1, TALDO1, TAMALIN, TAMM41, TANC1, TANGO2, TANGO6, TANK, TAOK1, TAOK2, TAOK3, TAP1, TAP2, TAPBP, TAPBPL, TARBP1,
TARBP2, TARDBP, TARID, TARS1, TARS2, TARS3, TAS1R1, TAS1R3, TASL, TASOR, TASOR2, TASP1, TAT-AS1, TATDN1, TATDN2, TATDN3, TAX1BP1, TAX1BP1-AS1, TAX1BP3, TBC1D1, TBC1D10A, TBC1D10B, TBC1D10C, TBC1D12, TBC1D13,
TBC1D14, TBC1D15, TBC1D16, TBC1D17, TBC1D2, TBC1D22A, TBC1D22B, TBC1D23, TBC1D24, TBC1D25, TBC1D2B, TBC1D30, TBC1D31, TBC1D32, TBC1D4, TBC1D5, TBC1D8, TBC1D8-AS1, TBC1D8B, TBC1D9, TBC1D9B, TBCA, TBCB, TBCC, TBCCD1,
TBCD, TBCEL, TBCK, TBILA, TBK1, TBKBP1, TBL1X, TBL1XR1, TBL2, TBL3, TBP, TBPL1, TBPL2, TBR1, TBX1, TBX15, TBX18, TBX2, TBX20, TBX21, TBX3, TBX4, TBX5, TBX6, TBXA2R,
TBXAS1, TBXT, TC2N, TCAF1, TCAIM, TCAM1P, TCEA1, TCEA2, TCEA3, TCEAL2, TCEAL3, TCEANC, TCEANC2, TCERG1, TCERG1L, TCF12, TCF15, TCF19, TCF20, TCF24, TCF25, TCF3, TCF4, TCF7, TCF7L1,
TCF7L2, TCFL5, TCHP, TCIRG1, TCL1A, TCL1B, TCN1, TCN2, TCOF1, TCP1, TCP11, TCP11L1, TCP11L2, TCP1P3, TCTA, TCTN1, TCTN2, TCTN3, TDG, TDH, TDH-AS1, TDP1, TDP2, TDRD10, TDRD12,
TDRD15, TDRD3, TDRD5, TDRD6, TDRD6-AS1, TDRD7, TDRD9, TDRKH, TDRKH-AS1, TDRP, TEAD1, TEAD2, TEAD3, TEC, TECPR1, TECPR2, TECR, TEDC1, TEDC2, TEDC2-AS1, TEF, TEFM, TEKT2, TEKT3, TEKT4,
TELO2, Telomerase-vert, TEN1, TEN1-CDK3, TENM2, TENM3, TENM4, TENT4A, TENT4B, TENT5A, TENT5B, TENT5C, TENT5C-DT, TEP1, TEPSIN, TERB1, TERC, TERF1, TERF2, TERLR1, TERT, TES, TESC, TESK1, TESK2,
TESMIN, TESPA1, TET1, TET2, TET3, TEX10, TEX12, TEX13C, TEX14, TEX2, TEX22, TEX26, TEX26-AS1, TEX261, TEX264, TEX29, TEX30, TEX38, TEX41, TEX9, TF, TFAM, TFAP2A, TFAP2C, TFAP2E-AS1,
TFAP4, TFB1M, TFB2M, TFCP2, TFDP1, TFDP2, TFDP3, TFE3, TFEB, TFG, TFIP11, TFIP11-DT, TFPI2, TFPT, TFR2, TFRC, TGDS, TGFA, TGFB1, TGFB1I1, TGFB2, TGFB3, TGFBI, TGFBR1, TGFBR2,
TGFBR3, TGFBR3L, TGFBRAP1, TGIF1, TGIF2, TGM2, TGM5, TGOLN2, TGS1, TH, TH2LCRR, THADA, THAP1, THAP10, THAP11, THAP12, THAP12P3, THAP12P8, THAP2, THAP3, THAP4, THAP5, THAP6, THAP7, THAP8,
THAP9, THAP9-AS1, THBD, THBS1, THBS3, THBS3-AS1, THBS4, THEM4, THEM6, THEMIS2, THG1L, THNSL1, THNSL2, THOC1, THOC2, THOC5, THOC6, THOC7, THOP1, THRA, THRAP3, THRB, THSD1, THSD7A, THSD7B,
THTPA, THUMPD1, THUMPD2, THUMPD3, THUMPD3-AS1, THY1, THYN1, TIA1, TIAL1, TIAM1, TIAM1-AS1, TIAM2, TICAM1, TICAM2, TICRR, TIE1, TIFA, TIGAR, TIGD1, TIGD2, TIGD3, TIGD4, TIGD5, TIGD6, TIGD7,
TIMCC, TIMELESS, TIMM10, TIMM10B, TIMM13, TIMM17A, TIMM17B, TIMM21, TIMM22, TIMM23, TIMM23B, TIMM29, TIMM44, TIMM50, TIMM8A, TIMM8B, TIMMDC1, TIMP1, TIMP2, TIMP3, TINAGL1, TINCR, TINF2, TIPARP, TIPE1,
TIPE3, TIPIN, TIPRL, TIRAP, TJAP1, TJP1, TJP2, TJP3, TK1, TK2, TKFC, TKT, TKTL2, TLCD1, TLCD2, TLCD3A, TLCD3B, TLCD4, TLCD4-RWDD3, TLE1, TLE1-DT, TLE2, TLE3, TLE4, TLE6,
TLK1, TLK2, TLK2P1, TLL1, TLL2, TLN1, TLN2, TLNRD1, TLR1, TLR4, TLR5, TLR6, TLR7, TLR8, TLX1, TLX1NB, TLX2, TLX3, TM2D1, TM2D2, TM2D3, TM4SF1, TM4SF1-AS1, TM4SF18-AS1, TM4SF19,
TM4SF19-AS1, TM6SF1, TM6SF2, TM7SF2, TM7SF3, TM9SF1, TM9SF2, TM9SF3, TM9SF4, TMA16, TMA7, TMBIM1, TMBIM6, TMC4, TMC5, TMC5-AS1, TMC6, TMC7, TMC8, TMCC1, TMCC1-DT, TMCC2, TMCO1, TMCO4, TMCO6,
TMED1, TMED10, TMED2, TMED3, TMED4, TMED5, TMED7, TMED7-TICAM2, TMED8, TMED9, TMEFF2, TMEM101, TMEM102, TMEM105, TMEM106A, TMEM106B, TMEM106C, TMEM108, TMEM109, TMEM109-DT, TMEM11, TMEM11-DT, TMEM114, TMEM115, TMEM116,
TMEM117, TMEM120A, TMEM120B, TMEM121, TMEM121B, TMEM123, TMEM123-DT, TMEM126A, TMEM126B, TMEM127, TMEM128, TMEM129, TMEM130, TMEM131, TMEM131L, TMEM132A, TMEM132B, TMEM132C, TMEM132D, TMEM132E, TMEM132E-DT, TMEM134, TMEM135, TMEM138, TMEM140,
TMEM141, TMEM143, TMEM144, TMEM145, TMEM147, TMEM147-AS1, TMEM14A, TMEM14B, TMEM14B-DT, TMEM14C, TMEM150A, TMEM150B, TMEM150C, TMEM151B, TMEM154, TMEM156, TMEM158, TMEM160, TMEM161A, TMEM161B, TMEM161B-DT, TMEM163, TMEM164, TMEM165, TMEM167A,
TMEM167B, TMEM167B-DT, TMEM168, TMEM169, TMEM17, TMEM170A, TMEM170B, TMEM171, TMEM175, TMEM176A, TMEM176B, TMEM177, TMEM178A, TMEM178B, TMEM179, TMEM179B, TMEM18, TMEM18-DT, TMEM182, TMEM183A, TMEM183AP2, TMEM183BP, TMEM184A, TMEM184B, TMEM184C,
TMEM185A, TMEM185B, TMEM186, TMEM187, TMEM190, TMEM191A, TMEM191B, TMEM191C, TMEM192, TMEM198, TMEM198B, TMEM200A, TMEM200B, TMEM200C, TMEM201, TMEM203, TMEM204, TMEM205, TMEM208, TMEM209, TMEM210, TMEM213, TMEM214, TMEM215, TMEM216,
TMEM217, TMEM218, TMEM219, TMEM220, TMEM220-AS1, TMEM221, TMEM222, TMEM223, TMEM225B, TMEM229A, TMEM229B, TMEM230, TMEM231, TMEM232, TMEM233, TMEM234, TMEM235, TMEM237, TMEM240, TMEM242, TMEM243, TMEM245, TMEM248, TMEM25, TMEM250,
TMEM253, TMEM254, TMEM255B, TMEM256, TMEM258, TMEM259, TMEM260, TMEM263, TMEM263-DT, TMEM265, TMEM266, TMEM267, TMEM268, TMEM269, TMEM271, TMEM273, TMEM30A-DT, TMEM37, TMEM38A, TMEM38B, TMEM39A, TMEM39B, TMEM41A, TMEM41B, TMEM42,
TMEM43, TMEM44, TMEM45A, TMEM45B, TMEM50A, TMEM50B, TMEM51, TMEM51-AS1, TMEM52, TMEM52B, TMEM53, TMEM54, TMEM59, TMEM59L, TMEM60, TMEM61, TMEM62, TMEM63A, TMEM63B, TMEM63C, TMEM64, TMEM65, TMEM67, TMEM68, TMEM69,
TMEM70, TMEM71, TMEM72, TMEM72-AS1, TMEM74, TMEM79, TMEM80, TMEM82, TMEM86A, TMEM86B, TMEM87A, TMEM87B, TMEM88, TMEM89, TMEM8B, TMEM9, TMEM91, TMEM94, TMEM97, TMEM97P1, TMEM98, TMEM9B, TMF1, TMIE, TMLHE,
TMOD1, TMOD2, TMOD3, TMOD4, TMPO, TMPO-AS1, TMPOP2, TMPPE, TMPRSS12, TMPRSS4, TMPRSS5, TMPRSS9, TMSB10, TMSB15B, TMSB4X, TMT1A, TMTC1, TMTC2, TMTC3, TMTC4, TMUB1, TMUB2, TMX1, TMX2, TMX2-CTNND1,
TMX3, TMX4, TNC, TNF, TNFAIP1, TNFAIP2, TNFAIP3, TNFAIP6, TNFAIP8, TNFRSF10A, TNFRSF10A-DT, TNFRSF10B, TNFRSF11A, TNFRSF11B, TNFRSF12A, TNFRSF13B, TNFRSF14, TNFRSF18, TNFRSF19, TNFRSF1A, TNFRSF1B, TNFRSF21, TNFRSF25, TNFRSF4, TNFRSF8,
TNFRSF9, TNFSF10, TNFSF11, TNFSF12, TNFSF12-TNFSF13, TNFSF13, TNFSF13B, TNFSF14, TNFSF9, TNIK, TNIP1, TNIP2, TNIP3, TNK1, TNK2, TNKS, TNKS2, TNKS2-DT, TNNC2, TNNI1, TNNI2, TNNT1, TNNT2, TNNT3, TNPO1,
TNPO2, TNRC18, TNRC6A, TNRC6B, TNRC6C, TNS1, TNS1-AS1, TNS2, TNS2-AS1, TNS3, TOB1, TOB1-AS1, TOB2, TOE1, TOGARAM1, TOGARAM2, TOLLIP, TOLLIP-DT, TOM1, TOM1L1, TOM1L2, TOMM20, TOMM22, TOMM34, TOMM40,
TOMM40L, TOMM40P4, TOMM5, TOMM6, TOMM70, TONSL, TOP1, TOP1MT, TOP2A, TOP2B, TOP3A, TOP3B, TOP6BL, TOPAZ1, TOPBP1, TOPORS, TOR1A, TOR1AIP1, TOR1B, TOR2A, TOR3A, TOR4A, TOX, TOX-DT, TOX2,
TOX3, TOX4, TP53, TP53AIP1, TP53BP1, TP53BP2, TP53I11, TP53I13, TP53I3, TP53INP1, TP53INP2, TP53RK, TP53TG1, TP53TG3GP, TP53TG5, TP63, TP73-AS2, TPCN1, TPCN2, TPD52, TPD52L1, TPD52L2, TPD52L3, TPGS1, TPGS2,
TPI1, TPK1, TPM1, TPM2, TPM3, TPM3P9, TPM4, TPMT, TPO, TPP1, TPP2, TPPP, TPPP3, TPR, TPRA1, TPRG1L, TPRKB, TPRN, TPSAB1, TPSP1, TPSP2, TPST1, TPST2, TPT1, TPTE2P7,
TPTEP1, TPX2, TRA2A, TRA2B, TRABD, TRABD-AS1, TRADD, TRAF1, TRAF2, TRAF3, TRAF3IP2, TRAF3IP2-AS1, TRAF3IP3, TRAF4, TRAF5, TRAF7, TRAFD1, TRAIP, TRAJ7, TRAK1, TRAK2, TRAM1, TRAM1L1, TRAM2, TRAM2-AS1,
TRANK1, TRAP1, TRAPPC1, TRAPPC11, TRAPPC12, TRAPPC13, TRAPPC14, TRAPPC2, TRAPPC2B, TRAPPC2L, TRAPPC3, TRAPPC4, TRAPPC5, TRAPPC6A, TRAPPC6B, TRAPPC8, TRAPPC9, TRAV22, TRBJ2-5, TRBJ2-6, TRBJ2-7, TRCR1, TRDMT1, TREM1, TREML4,
TRERF1, TREX1, TREX2, TRG-AS1, TRGJP1, TRGJP2, TRGV1, TRGV3, TRGV5P, TRGV7, TRH, TRHDE, TRIAP1, TRIB1, TRIB2, TRIB3, TRIM11, TRIM13, TRIM14, TRIM15, TRIM17, TRIM2, TRIM21, TRIM22, TRIM23,
TRIM24, TRIM25, TRIM26, TRIM27, TRIM28, TRIM29, TRIM3, TRIM32, TRIM33, TRIM34, TRIM35, TRIM36, TRIM37, TRIM38, TRIM39, TRIM4, TRIM41, TRIM44, TRIM45, TRIM46, TRIM47, TRIM5, TRIM50, TRIM52, TRIM56,
TRIM58, TRIM59, TRIM59-IFT80, TRIM62, TRIM65, TRIM67, TRIM68, TRIM69, TRIM7, TRIM71, TRIM8, TRIM9, TRIML2, TRIO, TRIOBP, TRIP10, TRIP12, TRIP13, TRIP4, TRIP6, TRIQK, TRIR, TRIT1, TRMO, TRMT1,
TRMT10A, TRMT10B, TRMT10C, TRMT112, TRMT13, TRMT1L, TRMT2A, TRMT2B, TRMT44, TRMT5, TRMT6, TRMT61A, TRMT61B, TRMT9B, TRMU, TRNAU1AP, TRNP1, TRNT1, TROAP, TRPA1, TRPC1, TRPC2, TRPC3, TRPC4, TRPC4AP,
TRPC5, TRPC6, TRPM1, TRPM2, TRPM3, TRPM4, TRPM6, TRPM7, TRPS1, TRPT1, TRPV1, TRPV2, TRPV3, TRPV4, TRRAP, TRUB2, TSC1, TSC2, TSC22D1, TSC22D1-AS1, TSC22D2, TSC22D3, TSC22D4, TSEN15, TSEN2,
TSEN34, TSEN54, TSFM, TSG101, TSGA10, TSHR, TSHZ1, TSHZ2, TSHZ3, TSLIG1, TSLIG2, TSLIG3C, TSLP, TSN, TSNARE1, TSNAX, TSNAX-DISC1, TSNAX-DT, TSNAXIP1, TSPAN1, TSPAN10, TSPAN11, TSPAN12, TSPAN13, TSPAN14,
TSPAN15, TSPAN17, TSPAN2, TSPAN3, TSPAN31, TSPAN32, TSPAN33, TSPAN4, TSPAN5, TSPAN9, TSPEAR, TSPO, TSPOAP1, TSPOAP1-AS1, TSPY26P, TSPYL1, TSPYL2, TSPYL4, TSPYL5, TSR1, TSR3, TSSC4, TSSK2, TSSK3, TST,
TSTD1, TSTD2, TTBK1, TTBK2, TTC1, TTC12, TTC12-DT, TTC13, TTC14, TTC14-DT, TTC16, TTC17, TTC19, TTC21A, TTC21B, TTC22, TTC23, TTC23L, TTC23L-AS1, TTC24, TTC27, TTC28, TTC28-AS1, TTC29, TTC3,
TTC31, TTC32, TTC33, TTC36-AS1, TTC38, TTC39A, TTC39B, TTC39C, TTC39C-AS1, TTC39DP, TTC4, TTC41P, TTC5, TTC6, TTC7A, TTC7B, TTC8, TTC9-DT, TTC9C, TTF1, TTF2, TTI1, TTI2, TTK, TTL,
TTLL1, TTLL10, TTLL10-AS1, TTLL11, TTLL12, TTLL13, TTLL3, TTLL4, TTLL5, TTLL6, TTLL7, TTLL9, TTPA, TTPAL, TTTY14, TTYH1, TTYH2, TTYH3, TUB, TUBA1A, TUBA1B, TUBA1C, TUBA3C, TUBA3D, TUBA3FP,
TUBA4A, TUBA8, TUBB, TUBB2A, TUBB2B, TUBB3, TUBB4B, TUBB6, TUBB7P, TUBB8, TUBB8B, TUBB8P6, TUBB8P7, TUBD1, TUBE1, TUBG1, TUBG2, TUBGCP2, TUBGCP3, TUBGCP4, TUBGCP5, TUBGCP6, TUFM, TUFT1, TUG1,
TULP1, TULP3, TULP4, TUNAR, TUSC1, TUSC2, TUSC3, TUT1, TUT4, TUT7, TVP23A, TVP23B, TVP23C, TVP23C-CDRT4, TWF1, TWF2, TWF2-DT, TWIST1, TWIST2, TWSG1, TWSG1-DT, TXLNA, TXLNG, TXLNGY, TXN,
TXN2, TXNDC11, TXNDC12, TXNDC15, TXNDC16, TXNDC17, TXNDC5, TXNDC9, TXNIP, TXNL1, TXNL4A, TXNL4B, TXNRD1, TXNRD2, TXNRD3, TYK2, TYMP, TYMS, TYRO3, TYSND1, TYW1, TYW1B, TYW2, TYW3, TZMP1,
U2AF1, U2AF1L4, U2AF2, U2SURP, U2SURP-AS1, U62317.2, U91324.1, U91328.3, UACA, UAP1, UAP1L1, UBA2, UBA3, UBA5, UBA52, UBA6, UBA6-DT, UBA7, UBAC1, UBAC2, UBAC2-AS1, UBALD1, UBALD2, UBAP1, UBAP1L,
UBAP2, UBAP2L, UBASH3B, UBB, UBC, UBE2A, UBE2B, UBE2C, UBE2D1, UBE2D2, UBE2D3, UBE2D4, UBE2DNL, UBE2E1, UBE2E2, UBE2E2-DT, UBE2E3, UBE2F, UBE2F-SCLY, UBE2G2, UBE2H, UBE2I, UBE2I-AS1, UBE2J1, UBE2J2,
UBE2K, UBE2L3, UBE2L5, UBE2L6, UBE2M, UBE2N, UBE2O, UBE2Q1, UBE2Q2, UBE2Q2P1, UBE2Q2P13, UBE2Q2P7, UBE2QL1, UBE2R2, UBE2S, UBE2T, UBE2U, UBE2V1, UBE2V1P6, UBE2V2, UBE2W, UBE2Z, UBE3A, UBE3B, UBE3C,
UBE3D, UBE4A, UBE4B, UBFD1, UBIAD1, UBL3, UBL4A, UBL5, UBL7, UBL7-DT, UBLCP1, UBN1, UBOX5, UBOX5-AS1, UBP1, UBQLN1, UBQLN1-AS1, UBQLN2, UBQLN4, UBR1, UBR2, UBR3, UBR4, UBR5, UBR7,
UBTD1, UBTD2, UBTF, UBXN1, UBXN10, UBXN11, UBXN2A, UBXN2B, UBXN4, UBXN6, UBXN7, UBXN7-AS1, UBXN8, UCA1, UCHL1-DT, UCHL3, UCHL5, UCK1, UCK2, UCKL1, UCKL1-AS1, UCN2, UCP1, UCP2, UEVLD,
UFC1, UFD1, UFD1-AS1, UFL1, UFM1, UFSP1, UFSP2, UGCG, UGDH, UGDH-AS1, UGGT1, UGGT2, UGP2, UGT8, UHMK1, UHRF1, UHRF2, UICLM, UIMC1, ULBP1, ULBP2, ULBP3, ULK1, ULK2, ULK3,
ULK4, UMAD1, UMODL1, UMPS, UNC119, UNC119B, UNC13A, UNC13B, UNC13D, UNC45A, UNC50, UNC5A, UNC5B, UNC5B-AS1, UNC5C, UNC5D, UNC79, UNC80, UNC93B1, UNC93B5, UNCX, UNG, UNK, UNKL, UNKL-AS1,
UPF1, UPF2, UPF3A, UPF3B, UPK3A, UPP1, UPP2, UPRT, UQCC1, UQCC2, UQCC3, UQCC4, UQCC5, UQCC6, UQCR10, UQCR11, UQCRB, UQCRC1, UQCRC2, UQCRFS1-DT, UQCRH, UQCRQ, URAHP, URB1, URB2,
URGCP, URGCP-MRPS24, URI1, URM1, UROC1, UROD, UROS, USB1, USE1, USF1, USF2, USF3, USH1C, USH1G, USO1, USP1, USP10, USP11, USP12, USP13, USP14, USP15, USP16, USP19, USP2,
USP2-AS1, USP20, USP21, USP22, USP24, USP25, USP27X, USP27X-DT, USP28, USP29, USP3, USP3-AS1, USP30, USP31, USP32, USP33, USP34, USP34-DT, USP35, USP36, USP37, USP38, USP38-DT, USP39, USP4,
USP40, USP42, USP44, USP45, USP46, USP46-DT, USP48, USP49, USP5, USP51, USP53, USP54, USP6, USP6NL, USP6NL-AS1, USP7, USP7P1, USP8, USP9X, USPL1, UST, UTF1, UTP11, UTP14A, UTP15,
UTP18, UTP20, UTP23, UTP25, UTP3, UTP4, UTP6, UTRN, UTS2B, UTY, UVRAG, UVSSA, UXS1, UXT, UXT-AS1, VAC14, VAC14-AS1, VAMP1, VAMP2, VAMP3, VAMP4, VAMP5, VAMP7, VAMP8, VANGL1,
VANGL2, VAPB, VARS1, VARS2, VASH1, VASH2, VASN, VASP, VAT1, VAT1L, Vault-3, VAV1, VAV3, VAX1, VAX2, VBP1, VCF1, VCF2, VCL, VCP, VCPIP1, VCPKMT, VDAC1, VDAC2, VDAC2P4,
VDAC3, VDR, VEGFA, VEGFB, VENTX, VENTXP1, VEPH1, VEZF1, VEZT, VGF, VGLL2, VGLL3, VGLL4, VHL, VILL, VIM, VIM-AS1, VIPAS39, VIPR1, VIPR2, VIRMA, VIRMA-DT, VKORC1, VKORC1L1, VLDLR,
VLDLR-AS1, VMA12, VMA21, VMA22, VMAC, VMP1, VN1R28P, VNN1, VNN3P, VOPP1, VPS11, VPS13A, VPS13B, VPS13B-DT, VPS13C, VPS13D, VPS16, VPS18, VPS26A, VPS26B, VPS26C, VPS28, VPS29, VPS33A, VPS33B,
VPS33B-DT, VPS35, VPS35L, VPS36, VPS37A, VPS37B, VPS37C, VPS37D, VPS39, VPS41, VPS45, VPS4A, VPS4B, VPS51, VPS51P1, VPS51P10, VPS52, VPS53, VPS54, VPS72, VPS8, VPS9D1, VPS9D1-AS1, VRK1, VRK2,
VRK3, VRTN, VSIG10, VSIG10L, VSIG2, VSIR, VSNL1, VSTM1, VSTM2A, VSTM2B, VSTM2B-DT, VSX1, VTA1, VTI1A, VTI1B, VTN, VTRNA1-1, VTRNA1-2, VTRNA1-3, VTRNA2-1, VWA1, VWA3B, VWA5B2, VWA7, VWA8,
VWA8-AS1, VWCE, VWDE, WAC, WAPL, WAPL-DT, WARS1, WARS2, WARS2-AS1, WAS, WASF1, WASF2, WASF3, WASH3P, WASHC2A, WASHC2C, WASHC2FP, WASHC3, WASHC4, WASHC5, WASL, WASL-DT, WBP1, WBP2, WBP2NL,
WBP4, WDCP, WDFY1, WDFY2, WDFY3, WDFY3-AS2, WDFY4, WDHD1, WDPCP, WDR1, WDR11, WDR11-DT, WDR12, WDR13, WDR17, WDR18, WDR19, WDR20, WDR24, WDR25, WDR26, WDR27, WDR3, WDR31, WDR33,
WDR35, WDR35-DT, WDR36, WDR37, WDR38, WDR4, WDR41, WDR43, WDR44, WDR45, WDR45B, WDR47, WDR48, WDR5, WDR53, WDR54, WDR55, WDR59, WDR5B, WDR5B-DT, WDR6, WDR62, WDR7, WDR70, WDR70P1,
WDR72, WDR73, WDR74, WDR75, WDR76, WDR77, WDR81, WDR82, WDR83, WDR83OS, WDR86, WDR86-AS1, WDR87, WDR87BP, WDR88, WDR89, WDR90, WDR91, WDR93, WDSUB1, WDTC1, WEE1, WEE2-AS1, WFDC1, WFDC2,
WFDC21P, WFDC3, WFIKKN1, WFS1, WHAMM, WHR1, WHRN, WHSC1L2P, WIF1, WIPF1, WIPF2, WIPF3, WIPI1, WIPI2, WIZ, WLS, WNK1, WNK2, WNK3, WNK4, WNT1, WNT10A, WNT10B, WNT11, WNT16,
WNT2, WNT2B, WNT3, WNT3A, WNT4, WNT5A, WNT5A-AS1, WNT5B, WNT6, WNT7A, WNT9A, WNT9B, WRAP53, WRAP73, WRN, WRNIP1, WSB1, WSB2, WSCD1, WSCD2, WT1, WT1-AS, WTAP, WTIP, WWC2,
WWC2-AS2, WWC3, WWOX, WWP1, WWP2, WWTR1, WWTR1-AS1, XAB2, XAF1, XBP1, XIAP, XK, XKR4, XKR5, XKR6, XKR8, XKR9, XNDC1N, XPA, XPC, XPNPEP1, XPNPEP3, XPO1, XPO4, XPO5,
XPO6, XPO7, XPOT, XPOTP1, XPR1, XRCC1, XRCC2, XRCC3, XRCC4, XRCC5, XRCC6, XRN1, XRN2, XRRA1, XTBD1, XXYLT1, XXYLT1-AS1, XXYLT1-AS2, XYLB, XYLT2, YAE1, YAE1-DT, YAF2, YAP1P1, YARS1,
YBEY, YBX1, YBX1P4, YBX1P7, YBX1P9, YBX2, YBX3, YDJC, YEATS2, YEATS4, YES1, YIF1A, YIF1B, YIPF1, YIPF2, YIPF3, YIPF4, YIPF5, YIPF6, YIPF7, YJEFN3, YJU2, YJU2B, YKT6, YLPM1,
YME1L1, YOD1, YPEL1, YPEL2, YPEL3, YPEL3-DT, YPEL4, YPEL5, YRDC, YTHDC1, YTHDC2, YTHDF1, YTHDF2, YTHDF3, YWHAB, YWHAE, YWHAEP2, YWHAG, YWHAH, YWHAQ, YWHAZ, YY1, YY1AP1, Y_RNA, Z69720.1,
Z73495.1, Z82214.1, Z82244.1, Z82244.2, Z93241.1, Z93930.2, Z93930.3, Z94721.1, Z95114.4, Z96074.1, Z97192.1, Z97200.1, Z97653.1, Z98752.4, Z98884.1, Z99572.1, Z99774.1, Z99943.1, ZAP70, ZAR1L, ZBBX, ZBED1, ZBED11, ZBED3, ZBED3-AS1,
ZBED4, ZBED5, ZBED5-AS1, ZBED6, ZBED8L, ZBTB1, ZBTB10, ZBTB11, ZBTB11-AS1, ZBTB12, ZBTB14, ZBTB16, ZBTB17, ZBTB18, ZBTB20, ZBTB20-AS1, ZBTB21, ZBTB22, ZBTB24, ZBTB25, ZBTB26, ZBTB3, ZBTB32, ZBTB33, ZBTB34,
ZBTB35, ZBTB37, ZBTB38, ZBTB39, ZBTB4, ZBTB40, ZBTB41, ZBTB42, ZBTB44, ZBTB44-DT, ZBTB45, ZBTB46, ZBTB47, ZBTB48, ZBTB49, ZBTB5, ZBTB6, ZBTB7A, ZBTB7B, ZBTB7C, ZBTB8B, ZBTB9, ZC2HC1A, ZC2HC1C, ZC3H10,
ZC3H11A, ZC3H12A, ZC3H12C, ZC3H12D, ZC3H13, ZC3H14, ZC3H15, ZC3H18, ZC3H3, ZC3H4, ZC3H6, ZC3H7A, ZC3H7B, ZC3H8, ZC3HAV1, ZC3HAV1L, ZC4H2, ZCCHC12, ZCCHC14, ZCCHC17, ZCCHC18, ZCCHC2, ZCCHC24, ZCCHC4, ZCCHC7,
ZCCHC8, ZCCHC9, ZCRB1, ZCWPW1, ZCWPW2, ZDHHC1, ZDHHC11, ZDHHC11B, ZDHHC12, ZDHHC13, ZDHHC14, ZDHHC15, ZDHHC16, ZDHHC17, ZDHHC18, ZDHHC2, ZDHHC20, ZDHHC21, ZDHHC22, ZDHHC23, ZDHHC24, ZDHHC3, ZDHHC4, ZDHHC5, ZDHHC6,
ZDHHC7, ZDHHC8, ZDHHC8BP, ZDHHC9, ZEB1, ZEB1-AS1, ZEB2, ZEB2-AS1, ZER1, ZFAND1, ZFAND2A, ZFAND2A-DT, ZFAND2B, ZFAND3, ZFAND3-DT, ZFAND4, ZFAND5, ZFAND6, ZFAS1, ZFAT, ZFC3H1, ZFHX2, ZFHX3, ZFHX3-AS1, ZFHX4,
ZFHX4-AS1, ZFP1, ZFP14, ZFP2, ZFP28, ZFP28-DT, ZFP3, ZFP3-DT, ZFP30, ZFP36, ZFP36L1, ZFP36L2, ZFP37, ZFP41, ZFP42, ZFP57, ZFP62, ZFP64, ZFP69, ZFP69B, ZFP82, ZFP90, ZFP91, ZFP91P1, ZFPL1,
ZFPM1, ZFPM2, ZFR, ZFTRAF1, ZFX, ZFX-AS1, ZFYVE1, ZFYVE16, ZFYVE21, ZFYVE26, ZFYVE28, ZFYVE9, ZG16B, ZGLP1, ZGPAT, ZGRF1, ZHX1, ZHX1-C8orf76, ZHX2, ZHX3, ZIC1, ZIC2, ZIC3, ZIC4, ZIC5,
ZIK1, ZIM2, ZKSCAN1, ZKSCAN2, ZKSCAN2-DT, ZKSCAN3, ZKSCAN4, ZKSCAN5, ZKSCAN7, ZKSCAN8, ZMAT1, ZMAT2, ZMAT3, ZMAT5, ZMIZ1, ZMIZ1-AS1, ZMIZ2, ZMPSTE24, ZMYM1, ZMYM2, ZMYM3, ZMYM4, ZMYM5, ZMYM6, ZMYND12,
ZMYND15, ZMYND19, ZMYND8, ZNF10, ZNF100, ZNF101, ZNF106, ZNF107, ZNF112, ZNF114, ZNF12, ZNF132, ZNF133, ZNF134, ZNF135, ZNF136, ZNF138, ZNF14, ZNF140, ZNF141, ZNF142, ZNF143, ZNF143-AS1, ZNF146, ZNF148,
ZNF16, ZNF160, ZNF165, ZNF169, ZNF17, ZNF174, ZNF177, ZNF18, ZNF180, ZNF181, ZNF184, ZNF185, ZNF189, ZNF19, ZNF195, ZNF2, ZNF20, ZNF200, ZNF202, ZNF205, ZNF207, ZNF211, ZNF212, ZNF213, ZNF213-AS1,
ZNF214, ZNF215, ZNF217, ZNF219, ZNF22-AS1, ZNF221, ZNF223, ZNF225, ZNF225-AS1, ZNF226, ZNF227, ZNF229, ZNF23, ZNF232, ZNF232-AS1, ZNF234, ZNF236, ZNF236-DT, ZNF239, ZNF24, ZNF248, ZNF25, ZNF25-DT, ZNF250, ZNF251,
ZNF252P, ZNF252P-AS1, ZNF253, ZNF254, ZNF256, ZNF26, ZNF260, ZNF263, ZNF264, ZNF266, ZNF267, ZNF268, ZNF271P, ZNF273, ZNF274, ZNF276, ZNF277, ZNF28, ZNF280B, ZNF280C, ZNF280D, ZNF282, ZNF283, ZNF284, ZNF286A,
ZNF286B, ZNF287, ZNF292, ZNF3, ZNF30, ZNF300, ZNF302, ZNF304, ZNF316, ZNF318, ZNF319, ZNF32, ZNF320, ZNF321P, ZNF322, ZNF324, ZNF324B, ZNF326, ZNF329, ZNF331, ZNF333, ZNF335, ZNF337, ZNF337-AS1, ZNF33A,
ZNF33B, ZNF34, ZNF341-AS1, ZNF343, ZNF345, ZNF346, ZNF347, ZNF350, ZNF354A, ZNF354B, ZNF354C, ZNF358, ZNF362, ZNF365, ZNF367, ZNF37A, ZNF37BP, ZNF382, ZNF383, ZNF384, ZNF385A, ZNF385C, ZNF385D, ZNF391, ZNF394,
ZNF395, ZNF396, ZNF397, ZNF398, ZNF407, ZNF407-AS1, ZNF408, ZNF41, ZNF410, ZNF414, ZNF416, ZNF417, ZNF418, ZNF419, ZNF420, ZNF423, ZNF425, ZNF428, ZNF429, ZNF43, ZNF430, ZNF431, ZNF432, ZNF433, ZNF433-AS1,
ZNF436, ZNF436-AS1, ZNF438, ZNF439, ZNF44, ZNF441, ZNF442, ZNF443, ZNF444, ZNF445, ZNF446, ZNF449, ZNF451, ZNF454, ZNF460, ZNF460-AS1, ZNF461, ZNF462, ZNF467, ZNF468, ZNF469, ZNF470, ZNF470-DT, ZNF471, ZNF473,
ZNF473-AS1, ZNF48, ZNF480, ZNF483, ZNF484, ZNF485, ZNF486, ZNF487, ZNF488, ZNF490, ZNF491, ZNF493, ZNF496, ZNF497, ZNF500, ZNF503, ZNF503-AS2, ZNF506, ZNF507, ZNF510, ZNF511, ZNF511-PRAP1, ZNF512, ZNF513, ZNF514,
ZNF516, ZNF516-AS1, ZNF516-DT, ZNF517, ZNF518A, ZNF518B, ZNF519, ZNF521, ZNF524, ZNF525, ZNF526, ZNF527, ZNF528, ZNF528-AS1, ZNF529, ZNF529-AS1, ZNF530, ZNF532, ZNF534, ZNF536, ZNF540, ZNF541, ZNF542P, ZNF543, ZNF544,
ZNF546, ZNF547, ZNF548, ZNF549, ZNF552, ZNF554, ZNF555, ZNF557, ZNF558, ZNF559, ZNF559-ZNF177, ZNF561, ZNF561-AS1, ZNF562, ZNF563, ZNF564, ZNF565, ZNF566, ZNF566-AS1, ZNF567, ZNF568, ZNF569, ZNF56P, ZNF57, ZNF570,
ZNF571, ZNF571-AS1, ZNF572, ZNF573, ZNF574, ZNF575, ZNF576, ZNF577, ZNF578, ZNF579, ZNF580, ZNF581, ZNF582, ZNF582-DT, ZNF583, ZNF584, ZNF585A, ZNF585B, ZNF586, ZNF587, ZNF589, ZNF592, ZNF593, ZNF594, ZNF594-DT,
ZNF595, ZNF596, ZNF597, ZNF598, ZNF600, ZNF605, ZNF606, ZNF606-AS1, ZNF607, ZNF609, ZNF610, ZNF611, ZNF613, ZNF614, ZNF616, ZNF618, ZNF619, ZNF621, ZNF622, ZNF623, ZNF625, ZNF627, ZNF628, ZNF630, ZNF638,
ZNF639, ZNF641, ZNF644, ZNF646, ZNF649-AS1, ZNF652, ZNF652-AS1, ZNF653, ZNF654, ZNF655, ZNF658, ZNF66, ZNF660, ZNF662, ZNF664, ZNF665, ZNF667, ZNF667-AS1, ZNF668, ZNF669, ZNF670, ZNF670-ZNF695, ZNF671, ZNF672, ZNF674,
ZNF674-AS1, ZNF675, ZNF677, ZNF679, ZNF680, ZNF681, ZNF682, ZNF684, ZNF687, ZNF687-AS1, ZNF688, ZNF689, ZNF69, ZNF691, ZNF691-DT, ZNF692, ZNF692-DT, ZNF695, ZNF696, ZNF697, ZNF699, ZNF7, ZNF70, ZNF700, ZNF703,
ZNF704, ZNF705A, ZNF706, ZNF708, ZNF709, ZNF71, ZNF710, ZNF711, ZNF713, ZNF714, ZNF717, ZNF718, ZNF721, ZNF724, ZNF730, ZNF736, ZNF737, ZNF738, ZNF74, ZNF740, ZNF746, ZNF747, ZNF747-DT, ZNF749, ZNF75A,
ZNF75D, ZNF76, ZNF761, ZNF763, ZNF764, ZNF765, ZNF766, ZNF767P, ZNF768, ZNF77, ZNF770, ZNF771, ZNF772, ZNF773, ZNF774, ZNF775, ZNF775-AS1, ZNF776, ZNF778, ZNF778-DT, ZNF780A, ZNF780B, ZNF781, ZNF782, ZNF783,
ZNF784, ZNF785, ZNF786, ZNF787, ZNF789, ZNF79, ZNF790, ZNF790-AS1, ZNF791, ZNF799, ZNF8, ZNF8-DT, ZNF8-ERVK3-1, ZNF80, ZNF800, ZNF804A, ZNF805, ZNF808, ZNF813, ZNF816, ZNF816-ZNF321P, ZNF818P, ZNF821, ZNF823, ZNF826P,
ZNF829, ZNF83, ZNF830, ZNF833P, ZNF835, ZNF836, ZNF837, ZNF839, ZNF84, ZNF84-DT, ZNF841, ZNF843, ZNF844, ZNF845, ZNF850, ZNF850-DT, ZNF852, ZNF853, ZNF860, ZNF862, ZNF865, ZNF875, ZNF879, ZNF880, ZNF888,
ZNF890P, ZNF891, ZNF892, ZNF91, ZNF92, ZNF93, ZNF98, ZNFX1, ZNG1A, ZNG1B, ZNG1E, ZNHIT1, ZNHIT2, ZNHIT3, ZNHIT6, ZNRD2, ZNRF1, ZNRF2, ZNRF3, ZP1, ZP3, ZPBP, ZPBP2, ZPLD2P, ZPR1,
ZRANB2, ZRANB2-DT, ZRANB3, ZSCAN1, ZSCAN10, ZSCAN12, ZSCAN16, ZSCAN16-AS1, ZSCAN18, ZSCAN2, ZSCAN20, ZSCAN21, ZSCAN22, ZSCAN25, ZSCAN26, ZSCAN29, ZSCAN30, ZSCAN31, ZSCAN32, ZSCAN5A, ZSCAN5A-AS1, ZSCAN9, ZSWIM2, ZSWIM3, ZSWIM4,
ZSWIM5, ZSWIM6, ZSWIM7, ZSWIM8, ZSWIM9, ZUP1, ZW10, ZWILCH, ZWINT, ZXDC, ZYG11A, ZYG11B, ZYX, ZZEF1, ZZZ3
